MGAT1 (Homo sapiens): relations recorded in curated interaction databases

MGAT1 interacts with ADPGK (IntAct/BioGRID) [PMID 28514442, 33961781]; B3GAT3 (BioGRID) [PMID 33961781]; BRI3 (IntAct) [PMID 30983867]; CCL3 (BioGRID) [PMID 33961781]; CLEC12B (BioGRID) [PMID 33961781]; ESR1 (IntAct/BioGRID) [PMID 31527615]; FUT8 (IntAct/BioGRID) [PMID 28514442, 33961781]; GINM1 (BioGRID) [PMID 26186194]; HLA-DQA1 (BioGRID) [PMID 33961781]; HPN (BioGRID) [PMID 33961781]; HTR3C (BioGRID) [PMID 26186194]; KDSR (BioGRID) [PMID 33961781]; LMBR1L (BioGRID) [PMID 31073040]; MAPK6 (IntAct/BioGRID) [PMID 21900206]; MCOLN2 (BioGRID) [PMID 33961781]; MME (BioGRID) [PMID 33961781]; NRG1 (BioGRID) [PMID 26186194]; PDGFRA (BioGRID) [PMID 33961781]; PTCH1 (BioGRID) [PMID 26186194]; RELL1 (IntAct/BioGRID) [PMID 28514442, 33961781]; RIGI (BioGRID) [PMID 32513696]; RNF4 (BioGRID) [PMID 29180619]; RYBP (IntAct) [PMID 34316702]; SLC39A4 (BioGRID) [PMID 26186194]; SMAD9 (BIND/IntAct/BioGRID/HPRD) [PMID 15231748].
MGAT1 interacts with ST14 (BioGRID) [PMID 33961781]; TCTN2 (IntAct/BioGRID) [PMID 28514442, 33961781]; TMEM59 (BioGRID) [PMID 33961781]; TMPRSS11B (BioGRID) [PMID 33961781]; TMPRSS13 (BioGRID) [PMID 33961781]; TNFSF18 (BioGRID) [PMID 33961781]; TOP3B (BioGRID) [PMID 35748872].
MGAT1 is in a complex with SLC35A3 (CORUM) [PMID 25944901].